# purine-rich negative regulatory element binding (GO:0032422)

Organism: Homo sapiens
Source: miEAA, GO Annotations indirect mature

microRNAs (288):
hsa-let-7a-3p, hsa-let-7b-3p, hsa-let-7f-1-3p, hsa-let-7f-2-3p, hsa-miR-100-3p, hsa-miR-101-3p, hsa-miR-103a-3p, hsa-miR-106a-3p, hsa-miR-106a-5p, hsa-miR-106b-5p, hsa-miR-107, hsa-miR-1185-1-3p, hsa-miR-1185-2-3p, hsa-miR-1206, hsa-miR-1225-3p, hsa-miR-122b-5p, hsa-miR-1233-3p, hsa-miR-124-3p, hsa-miR-1247-3p, hsa-miR-1257, hsa-miR-1260a, hsa-miR-1260b, hsa-miR-1273h-5p, hsa-miR-1277-5p, hsa-miR-1279,
hsa-miR-1298-3p, hsa-miR-1299, hsa-miR-1301-3p, hsa-miR-1303, hsa-miR-130a-3p, hsa-miR-130b-3p, hsa-miR-1324, hsa-miR-1343-3p, hsa-miR-136-5p, hsa-miR-144-3p, hsa-miR-145-3p, hsa-miR-149-3p, hsa-miR-150-5p, hsa-miR-151a-3p, hsa-miR-15a-5p, hsa-miR-15b-5p, hsa-miR-16-5p, hsa-miR-17-5p, hsa-miR-181a-5p, hsa-miR-181b-5p, hsa-miR-181c-5p, hsa-miR-181d-5p, hsa-miR-1827, hsa-miR-183-3p, hsa-miR-186-5p,
hsa-miR-188-3p, hsa-miR-190a-3p, hsa-miR-191-5p, hsa-miR-192-5p, hsa-miR-193b-3p, hsa-miR-193b-5p, hsa-miR-195-5p, hsa-miR-197-3p, hsa-miR-1976, hsa-miR-198, hsa-miR-19a-3p, hsa-miR-19b-3p, hsa-miR-202-5p, hsa-miR-2053, hsa-miR-20a-5p, hsa-miR-20b-5p, hsa-miR-21-5p, hsa-miR-210-3p, hsa-miR-2116-3p, hsa-miR-215-3p, hsa-miR-218-5p, hsa-miR-223-5p, hsa-miR-2355-5p, hsa-miR-23a-5p, hsa-miR-23b-5p,
hsa-miR-25-3p, hsa-miR-2681-5p, hsa-miR-2682-5p, hsa-miR-297, hsa-miR-29c-3p, hsa-miR-300, hsa-miR-301a-3p, hsa-miR-301b-3p, hsa-miR-302b-5p, hsa-miR-302d-5p, hsa-miR-30b-3p, hsa-miR-30c-1-3p, hsa-miR-30c-2-3p, hsa-miR-3125, hsa-miR-3126-3p, hsa-miR-3156-3p, hsa-miR-3163, hsa-miR-3190-5p, hsa-miR-32-5p, hsa-miR-3200-3p, hsa-miR-320b, hsa-miR-337-3p, hsa-miR-340-3p, hsa-miR-34b-5p, hsa-miR-3609,
hsa-miR-3611, hsa-miR-363-3p, hsa-miR-3666, hsa-miR-3667-5p, hsa-miR-367-3p, hsa-miR-3680-3p, hsa-miR-3689a-3p, hsa-miR-3689b-3p, hsa-miR-3689c, hsa-miR-381-3p, hsa-miR-3912-5p, hsa-miR-3916, hsa-miR-3923, hsa-miR-3926, hsa-miR-3929, hsa-miR-3940-3p, hsa-miR-3978, hsa-miR-411-5p, hsa-miR-4279, hsa-miR-4295, hsa-miR-4301, hsa-miR-4307, hsa-miR-4310, hsa-miR-4311, hsa-miR-4463,
hsa-miR-4473, hsa-miR-4476, hsa-miR-4477a, hsa-miR-4478, hsa-miR-448, hsa-miR-4499, hsa-miR-449c-5p, hsa-miR-4501, hsa-miR-4504, hsa-miR-450b-5p, hsa-miR-454-3p, hsa-miR-455-3p, hsa-miR-4643, hsa-miR-4645-5p, hsa-miR-4659a-3p, hsa-miR-4659b-3p, hsa-miR-466, hsa-miR-4662a-3p, hsa-miR-4666a-3p, hsa-miR-4666b, hsa-miR-4671-3p, hsa-miR-4673, hsa-miR-4680-5p, hsa-miR-4699-3p, hsa-miR-4713-5p,
hsa-miR-4716-5p, hsa-miR-4722-3p, hsa-miR-4722-5p, hsa-miR-4724-3p, hsa-miR-4728-5p, hsa-miR-4778-3p, hsa-miR-4786-5p, hsa-miR-4789-3p, hsa-miR-4789-5p, hsa-miR-4796-3p, hsa-miR-4802-3p, hsa-miR-483-3p, hsa-miR-483-5p, hsa-miR-484, hsa-miR-485-5p, hsa-miR-5011-3p, hsa-miR-5011-5p, hsa-miR-5047, hsa-miR-505-3p, hsa-miR-507, hsa-miR-511-3p, hsa-miR-519a-3p, hsa-miR-519b-3p, hsa-miR-519c-3p, hsa-miR-519d-3p,
hsa-miR-520f-5p, hsa-miR-526b-3p, hsa-miR-526b-5p, hsa-miR-532-3p, hsa-miR-542-3p, hsa-miR-545-5p, hsa-miR-548a-3p, hsa-miR-548aa, hsa-miR-548ac, hsa-miR-548ae-3p, hsa-miR-548ag, hsa-miR-548ah-3p, hsa-miR-548ah-5p, hsa-miR-548ai, hsa-miR-548aj-3p, hsa-miR-548am-3p, hsa-miR-548ap-3p, hsa-miR-548aq-3p, hsa-miR-548ar-3p, hsa-miR-548as-3p, hsa-miR-548at-3p, hsa-miR-548ay-3p, hsa-miR-548az-3p, hsa-miR-548ba, hsa-miR-548bb-3p,
hsa-miR-548c-3p, hsa-miR-548d-3p, hsa-miR-548e-3p, hsa-miR-548f-3p, hsa-miR-548h-3p, hsa-miR-548j-3p, hsa-miR-548s, hsa-miR-548t-3p, hsa-miR-548x-3p, hsa-miR-548z, hsa-miR-557, hsa-miR-5579-3p, hsa-miR-5580-3p, hsa-miR-5582-3p, hsa-miR-562, hsa-miR-567, hsa-miR-5684, hsa-miR-5687, hsa-miR-5692a, hsa-miR-5697, hsa-miR-570-5p, hsa-miR-5700, hsa-miR-5701, hsa-miR-578, hsa-miR-580-5p,
hsa-miR-581, hsa-miR-582-5p, hsa-miR-590-5p, hsa-miR-6076, hsa-miR-610, hsa-miR-6128, hsa-miR-618, hsa-miR-625-3p, hsa-miR-628-3p, hsa-miR-6499-3p, hsa-miR-6507-5p, hsa-miR-651-5p, hsa-miR-6516-5p, hsa-miR-656-3p, hsa-miR-665, hsa-miR-6727-3p, hsa-miR-6729-3p, hsa-miR-6742-3p, hsa-miR-6747-3p, hsa-miR-6755-3p, hsa-miR-6771-3p, hsa-miR-6773-3p, hsa-miR-6778-3p, hsa-miR-6779-5p, hsa-miR-6780a-5p,
hsa-miR-6782-3p, hsa-miR-6783-3p, hsa-miR-6785-5p, hsa-miR-6788-5p, hsa-miR-6797-3p, hsa-miR-6799-5p, hsa-miR-6807-5p, hsa-miR-6808-5p, hsa-miR-6813-3p, hsa-miR-6814-5p, hsa-miR-6817-3p, hsa-miR-6827-3p, hsa-miR-6832-3p, hsa-miR-6832-5p, hsa-miR-6841-3p, hsa-miR-6852-5p, hsa-miR-6859-5p, hsa-miR-6867-5p, hsa-miR-6876-5p, hsa-miR-6883-5p, hsa-miR-6884-5p, hsa-miR-6893-5p, hsa-miR-7-5p, hsa-miR-7106-5p, hsa-miR-7157-5p,
hsa-miR-8068, hsa-miR-875-3p, hsa-miR-887-5p, hsa-miR-889-3p, hsa-miR-92a-3p, hsa-miR-92b-3p, hsa-miR-93-5p, hsa-miR-935, hsa-miR-939-3p, hsa-miR-940, hsa-miR-942-3p, hsa-miR-944, hsa-miR-98-3p
